snRNA pseudouridine synthesis
Xenopus tropicalis, Gene Ontology annotations

The intramolecular conversion of uridine to pseudouridine in an snRNA molecule.

Identifier: GO:0031120
Parent terms: is a pseudouridine synthesis; is a snRNA modification
Aspect: biological process
Evidence codes: IBA biological aspect of ancestor

Genes annotated directly (3):
- dkc1 (dyskeratosis congenita 1, dyskerin): involved in, IBA
- nhp2 (NHP2 ribonucleoprotein): involved in, IBA
- nop10 (NOP10 ribonucleoprotein): involved in, IBA
